Cell type: Inter-mediate progenitor cell, Undefined
Species: Homo sapiens
Database: CellMarker 2.0
Papers: Single-Cell Transcriptomic Analysis. Comprehensive Physiology 2020 (PMID 32163201)
Tissue: Undefined
Condition: normal

Marker genes (5):
- NHLH1 (nescient helix-loop-helix 1): experiment (PMID 32163201)
- NHLH2 (nescient helix-loop-helix 2): experiment (PMID 32163201)
- PPP1R17 (protein phosphatase 1 regulatory subunit 17): experiment (PMID 32163201)
- SLA1C3: experiment (PMID 32163201)
- TP53I11 (tumor protein p53 inducible protein 11): experiment (PMID 32163201)
